Organism: Rattus norvegicus
Source: Rat Genome Database disease ontology annotations
Evidence codes: ISO sequence orthology

Genes annotated directly (1):
- Sost (sclerostin): ISO from CTD; ISO from OMIM; ISO from ClinVar PMID:25741868

Disease: autosomal dominant craniodiaphyseal dysplasia
A craniodiaphyseal dysplasia that has material basis in heterozygous mutation in the SOST gene on chromosome 17q21.
Identifier: DOID:0080807
Synonyms: CDD
Parent terms: is a autosomal dominant disease; is a craniodiaphyseal dysplasia
